# abnormal neutrophil cell number

Organism: Homo sapiens
Source: Harmonizome dataset GWASdb SNP-Phenotype Associations
Set type: phenotype
Association: gene-phenotype associations by manual GWAS curation
Measurement: genetic association by data aggregation from genome-wide association and other genetic association studies

A deviation from the normal range of neutrophil cell counts in the circulation. (Human Phenotype Ontology, HP_0011991)

Genes (375):
FGD6, ARHGAP44, TNFRSF1A, EBF1, DAB2IP, LRRC8B, PRTG, GPC5, SLC13A1, ESRRG, SPEF2, MATN2, ZNF536, PDE4D, SCARA5, LOC100129620, ARHGAP18, ALPK3, FTCDNL1, HS3ST2, FLNB, ULK3, OSBP2, ADAMTS18, LRIG1,
WLS, CRYL1, GAS7, ATP6V1G3, CSMD1, VAV3, KAZN, DENND1C, ERGIC1, GRM7, MACC1, AKNAD1, ALPL, CHODL, NCOR2, ANK3, TOM1, PRKN, CNTNAP2, CNTNAP5, CASC15, MIR100HG, PCSK6, CTNNA2, ADAM23,
LHPP, ASTN2, PLCG2, LDLRAD3, PTBP3, ZNF486, C12orf42, DACH1, SYN3, ARHGEF28, SHLD1, TNS1, BMPER, TMEM131L, RDH10, C13orf42, VEPH1, MAPK4, GPR158, ARMC9, TACR3, DOK6, CCSER1, BEST3, COL4A2,
SLIT3, CELF3, KCNMB2, LARGE1, POLE4, UTP6, SPTLC3, RBMS1, SPAG16, TEX2, ZNF365, TRHDE, TRPV4, RASSF5, ARB2A, SPATA13, TECPR1, CDH4, GAS2, AGBL4, LOC100287651, ACOXL, ME3, TMCO4, ERC1,
C9orf153, SLC30A6, NLRC4, PTPRE, THSD4, TNS3, AGAP1, IKZF1, NAV1, PRKCZ, MSH3, RD3, ATF3, PTPRD, RABGAP1L, TEKTL1, LCP1, ZNF473, ABCA10, RNF220, FOXJ3, INSC, SORBS2, CDH13, ITGAL,
PDZD2, SLC8A1, CSMD2, WWOX, GPX6, SNX7, ESR1, ZNF91, ITGB5, CCDC3, ZDHHC2, ARHGEF10, LOC100128988, FHDC1, ZFP3, XYLT1, SHCBP1, DLG2, SFMBT2, FOXN3, IRAK2, NCKAP5, EYS, BSPRY, LINC01551,
TRPV2, OR52E4, LRRC4C, CDHR2, PCDH15, FSTL5, IQGAP2, CENPO, CLDN10, MB21D2, COL14A1, N4BP1, ANKIB1, TMEM221, ROBO2, NKAIN2, PPP2R2B, KCNH6, CA10, DNMT3A, KHDRBS3, ABCC3, ARHGAP15, PREX2, MICU1,
MDN1, ALPK2, THSD7A, PCDH9, RGS22, RTN4RL1, EIF4E3, CRIM1, BCAS3, AAA1, MCPH1, PCP4, SNRNP70, TMEM132C, THRB, AKAP9, LRRC66, DIAPH3, ASB2, SHISA9, SCAMP2, LOC339166, NRROS, LAMA2, KCNQ5,
ARHGEF18, PPAT, IFI44L, GPX5, NHERF1, VWF, GFRA1, ACTR3, TYR, PRMT8, PLCB1, STXBP5, TNFRSF18, DIRC3, FAM162A, NAV2, ASIC2, MCOLN2, SLC29A1, CPQ, CDCA7L, COX7B2, TACR1, TAF1B, PTPRN2,
CHMP2B, TNRC18, BRD2, DCC, VRK3, RGSL1, TRAPPC8, C10orf90, EPS8L2, PKHD1, DLGAP1, PLEKHD1, EPHA4, SOX2-OT, WDFY4, PREP, C9orf72, FGF1, NUP93, LINC02389, KAT6B, TBC1D22A, ADGRA2, COPZ1, LBP,
MAML2, FGD4, DDAH1, TENM2, CPA6, SGCZ, CTIF, PRUNE2, NAT9, HS6ST3, GRIK2, TMPRSS4, RBFOX3, KCNB2, WNT7A, CSF1R, ABCG1, AKAP6, TRPM8, ZNF582, MYRIP, LOC100128554, NALF1, KYNU, MTPAP,
ZNF608, ADCY10, MMP14, MRPL14, TAF8, ATXN3, GPC6, RASGRP1, STPG4, EOGT, AKAP13, RAMP1, MDH1, TNR, GABRB3, PPP2R2C, GRK5, RDX, LIPC, ANO2, RORC, PDGFC, CBY2, ANKFN1, DSCAM,
GNA14, ARID1B, BTRC, CRBN, NTRK3, HECW1, PHF24, DISC1, HK1, SETX, GFRA2, RFX2, DNAH5, SORCS2, SDK2, PREPL, SAXO1, JAKMIP1, RPGRIP1, FCAMR, DNAH14, PKN1, GABRA4, CRHR1, FAM219B,
MPI, FAM13C, LOC284395, MORN1, SLC39A11, RIMBP2, SGCB, DENND1A, ARHGAP17, NRDC, PLEKHA8P1, FOXH1, ZFTRAF1, BLK, USP28, DPYD, TRIM21, MCU, PRTFDC1, NRCAM, PDE1C, WNT3, MYOM2, PEBP4, PPFIA2,
EFCAB13, TMEM229B, PAFAH1B1, GLRA3, ABCC4, NCOA4, TSPAN5, PSD3, DNMT3B, C10orf88, PLSCR4, TNNT3, RCVRN, UGT1A1, CPNE8, CNTN5, RORA, KCNJ3, EGFR, LPCAT1, DPEP1, SBF2, POU6F2, RMDN2, ATRN

Link: http://jjwanglab.org/gwasdb/gwasdb2/gwasdb2/go_trait/HP:0011991
